# endoplasmic reticulum chaperone complex

Organism: Saccharomyces cerevisiae S288C
Source: Gene Ontology annotations
Aspect: cellular component
Evidence codes: IBA biological aspect of ancestor

A protein complex that is located in the endoplasmic reticulum and is composed of chaperone proteins, including BiP, GRP94; CaBP1, protein disulfide isomerase (PDI), ERdj3, cyclophilin B, ERp72, GRP170, UDP-glucosyltransferase, and SDF2-L1.

Genes annotated directly (2):
- KAR2 (Hsp70 family ATPase KAR2): part of, IBA
- LHS1 (Hsp70 family chaperone LHS1): part of, IBA

Identifier: GO:0034663
Synonyms: ER chaperone complex
Parent terms: is a endoplasmic reticulum protein-containing complex
